# positive regulation of peptidyl-serine phosphorylation of stat protein

Organism: Homo sapiens
Source: Harmonizome dataset GO Biological Process Annotations
Set type: biological process
Association: gene-biological process associations from curated gene annotations
Measurement: association by literature curation

Any process that activates or increases the frequency, rate or extent of the phosphorylation of a serine residue of a STAT (Signal Transducer and Activator of Transcription) protein. (Gene Ontology, GO_0033141)

Genes (16):
- IFNA10 (interferon alpha 10)
- IFNA14 (interferon alpha 14)
- IFNA16 (interferon alpha 16)
- IFNA17 (interferon alpha 17)
- IFNA21 (interferon alpha 21)
- IFNA4 (interferon alpha 4)
- IFNA5 (interferon alpha 5)
- IFNA6 (interferon alpha 6)
- IFNA7 (interferon alpha 7)
- IFNA8 (interferon alpha 8)
- IFNB1 (interferon beta 1)
- IFNE (interferon epsilon)
- IFNG (interferon gamma)
- IFNK (interferon kappa)
- IFNW1 (interferon omega 1)
- LIF (LIF interleukin 6 family cytokine)

Link: http://amigo.geneontology.org/amigo/term/GO:0033141
